Organism: Escherichia coli K-12 MG1655
Source: iModulonDB, dataset precise1k
Method: independent component analysis of an RNA expression compendium
Expression variance explained: 0.18%

Member genes:
- insB-1 (b0021): IS1 protein InsB [Replication, recombination and repair]
- insA-1 (b0022): IS1 protein InsA [Replication, recombination and repair]
- insB-5 (b1893): IS1 protein InsB [Replication, recombination and repair]
- insA-5 (b1894): IS1 protein InsA [Replication, recombination and repair]
- luxS (b2687): S-ribosylhomocysteine lyase [Nucleotide transport and metabolism]
- cyaA (b3806): adenylate cyclase [Nucleotide transport and metabolism]
- arcA (b4401): DNA-binding transcriptional dual regulator ArcA [Transcription]
- insA9 (b4709): IS1 repressor TnpA [Replication, recombination and repair]
- insB9 (b4710): IS1 transposase B [Replication, recombination and repair]

iModulon: IS1 iModulon
Function: IS1 transcripts
Category: Uncharacterized
